GO term: regulation of synapse organization
Species: Rattus norvegicus
Database: Gene Ontology annotations
Description: Any process that modulates the physical form of a synapse, the junction between a neuron and a target (neuron, muscle, or secretory cell).
Identifier: GO:0050807
Synonyms: regulation of synapse organisation; regulation of synapse structure
Parent terms: is a regulation of cellular component organization; part of regulation of synapse structure or activity
Regulates: regulates synapse organization
Child terms with annotated genes: regulation of synapse structural plasticity (10); regulation of synapse assembly (202); regulation of synapse maturation (34); regulation of presynapse organization (40); regulation of postsynapse organization (207); regulation of synaptic membrane adhesion (7); regulation of presynaptic membrane organization (3); regulation of neuromuscular junction development (12); regulation of modification of synaptic structure (38); regulation of synapse pruning (13); negative regulation of synapse organization (22)
Aspect: biological process
Further genes annotated only to more specific terms: 363
Evidence codes: EXP inferred from experiment; IBA biological aspect of ancestor; IDA direct assay; IEA electronic annotation; IEP expression pattern; IMP mutant phenotype; ISO sequence orthology; ISS sequence or structural similarity

Genes annotated directly (26):
- Agrn (agrin): involved in, IDA (occurs in glutamatergic synapse; occurs in hippocampal formation) PMID:19524020; IMP (occurs in glutamatergic synapse; occurs in hippocampal formation) PMID:19524020; IEA
- C1ql3 (complement C1q like 3): acts upstream of or within, ISO
- Camk1 (calcium/calmodulin-dependent protein kinase I): involved in, IDA (occurs in hippocampal formation) PMID:18184567; IEP (occurs in hippocampal formation) PMID:18184567; IMP (occurs in hippocampal formation) PMID:18184567; IBA
- Cttnbp2 (cortactin binding protein 2): involved in, IDA (occurs in glutamatergic synapse; occurs in hippocampal formation) PMID:22262902; IMP (occurs in glutamatergic synapse; occurs in hippocampal formation) PMID:22262902; IBA
- Etv5 (ETS variant transcription factor 5): acts upstream of or within, ISO
- Gpm6a (glycoprotein m6a): involved in, IDA (occurs in glutamatergic synapse; occurs in hippocampal formation) PMID:27793698; IMP (occurs in glutamatergic synapse; occurs in hippocampal formation) PMID:27793698
- Gpr158 (G protein-coupled receptor 158): involved in, ISS; ISO
- Grin1 (glutamate ionotropic receptor NMDA type subunit 1): involved in, IEA
- Igsf9 (immunoglobulin superfamily, member 9): acts upstream of or within, ISO | involved in, IEA
- Il10 (interleukin 10): involved in, IDA PMID:24278397
- Il10ra (interleukin 10 receptor subunit alpha): involved in, IMP PMID:24278397
- Kalrn (kalirin, RhoGEF kinase): involved in, IEA
- Klk8 (kallikrein related-peptidase 8): involved in, ISS; ISO
- Mecp2 (methyl CpG binding protein 2): involved in, IDA (occurs in glutamatergic synapse; occurs in hippocampal formation) PMID:19442733; IMP (occurs in glutamatergic synapse; occurs in hippocampal formation) PMID:19442733
- Nectin1 (nectin cell adhesion molecule 1): involved in, EXP (occurs in hippocampal formation) PMID:11827984; IDA (occurs in hippocampal formation) PMID:11827984
- Nedd4 (NEDD4 E3 ubiquitin protein ligase): acts upstream of or within, ISO | involved in, IBA
- Nf1 (neurofibromin 1): involved in, IEA
- Ptprt (protein tyrosine phosphatase, receptor type, T): involved in, IDA (occurs in glutamatergic synapse; occurs in hippocampal formation) PMID:19816407; IMP (occurs in glutamatergic synapse; occurs in hippocampal formation) PMID:19816407
- Rims3 (regulating synaptic membrane exocytosis 3): involved in, IDA (occurs in glutamatergic synapse) PMID:23303958; IDA (occurs in glutamatergic synapse; occurs in hippocampal formation) PMID:23303958; IMP (occurs in glutamatergic synapse) PMID:23303958; IMP (occurs in glutamatergic synapse; occurs in hippocampal formation) PMID:23303958
- Rims4 (regulating synaptic membrane exocytosis 4): involved in, IDA (occurs in glutamatergic synapse) PMID:23303958; IDA (occurs in glutamatergic synapse; occurs in hippocampal formation) PMID:23303958; IMP (occurs in glutamatergic synapse) PMID:23303958; IMP (occurs in glutamatergic synapse; occurs in hippocampal formation) PMID:23303958
- Septin11 (septin 11): involved in, IDA (occurs in GABA-ergic synapse; occurs in hippocampal formation) PMID:19380581; IMP (occurs in GABA-ergic synapse; occurs in hippocampal formation) PMID:19380581
- Slc7a11 (solute carrier family 7 member 11): acts upstream of or within, ISO
- Slitrk1 (SLIT and NTRK-like family, member 1): involved in, IDA (occurs in glutamatergic synapse; occurs in hippocampal formation) PMID:27273464; IDA (occurs in GABA-ergic synapse; occurs in hippocampal formation) PMID:27273464; IMP (occurs in glutamatergic synapse; occurs in hippocampal formation) PMID:27273464; IMP (occurs in GABA-ergic synapse; occurs in hippocampal formation) PMID:27273464
- Sparc (secreted protein acidic and cysteine rich): involved in, EXP (occurs in glutamatergic synapse; occurs in midbrain) PMID:21788491; IDA (occurs in glutamatergic synapse; occurs in midbrain) PMID:21788491; IBA
- Sparcl1 (SPARC like 1): involved in, EXP (occurs in glutamatergic synapse; occurs in midbrain) PMID:21788491; IDA (occurs in glutamatergic synapse; occurs in midbrain) PMID:21788491; IBA
- Vcp (valosin-containing protein): involved in, IDA (occurs in glutamatergic synapse; occurs in cerebral cortex) PMID:22105171; IDA (occurs in glutamatergic synapse; occurs in hippocampal formation) PMID:22105171; IMP (occurs in glutamatergic synapse; occurs in cerebral cortex) PMID:22105171; IMP (occurs in glutamatergic synapse; occurs in hippocampal formation) PMID:22105171

Genes annotated directly: involved in, ISO (12):
Tuba1a, Tubb4a, Apoe, Cntnap4, Dkk1, Slitrk4, Tubb4b, Tnf, Wnt5a, Tubb3, Cdh8, Tubb6

Genes annotated directly: involved in, IEA; ISO (6):
- Wnt3a (Wnt family member 3A)
- Dag1 (dystroglycan 1)
- Slitrk2 (SLIT and NTRK-like family, member 2)
- Ptpro (protein tyrosine phosphatase, receptor type, O)
- Arf4 (ARF GTPase 4)
- Tubb5 (tubulin, beta 5 class I)
